TRIM44
Homo sapiens, Enrichr library BioPlex 2017

Set type: proteins that physically interact with the named protein or belong to its complex
Resource: http://bioplex.hms.harvard.edu/

Genes (47):
ACAD11 ANKRD30B BACC1 BBS1 BBS2 BBS9 BBX CCDC112 CCDC15 CDCA8 CDK5RAP3 CUL2 DACH1 DACH2 DDX24 FEM1B FGFRL1 GOLGA2 KANSL2 MCRS1 METTL8 MICU1 MICU2 MYBBP1A NDUFAF7
ODAD3 RNF187 SPATS2 SPATS2L SRBD1 TAF1A TAF1B TAF1C TAF1D TRAF7 TRIM10 TRIM11 TRIM17 TRIM47 TSPYL1 TXLNA TXLNG ZMYM1 ZNF254 ZNF761 ZNF91 ZNF92
